HP_MELANOMA
Homo sapiens, MSigDB 2026.2.Hs, Human Phenotype Ontology

Melanoma. The presence of a melanoma, a malignant cancer originating from pigment producing melanocytes. Melanoma can originate from the skin or the pigmented layers of the eye (the uvea). [https://orcid.org/0000-0002-0736-9199]

Exact source: HP:0002861

Members (70):
- AAGAB (alpha and gamma adaptin binding protein)
- ACD (ACD shelterin complex subunit and telomerase recruitment factor)
- ALK (ALK receptor tyrosine kinase)
- ANAPC1 (anaphase promoting complex subunit 1)
- ATM (ATM serine/threonine kinase)
- BAP1 (BRCA1 associated deubiquitinase 1)
- BARD1 (BRCA1 associated RING domain 1)
- BRAF (B-Raf proto-oncogene, serine/threonine kinase)
- BRCA1 (BRCA1 DNA repair associated)
- BRCA2 (BRCA2 DNA repair associated)
- BRIP1 (BRCA1 interacting DNA helicase 1)
- CDK4 (cyclin dependent kinase 4)
- CDKN2A (cyclin dependent kinase inhibitor 2A)
- CDKN2B (cyclin dependent kinase inhibitor 2B)
- CHEK2 (checkpoint kinase 2)
- COL14A1 (collagen type XIV alpha 1 chain)
- COL17A1 (collagen type XVII alpha 1 chain)
- COL7A1 (collagen type VII alpha 1 chain)
- CTSC (cathepsin C)
- CXCR4 (C-X-C motif chemokine receptor 4)
- DDB2 (damage specific DNA binding protein 2)
- ERCC2 (ERCC excision repair 2, TFIIH core complex helicase subunit)
- ERCC3 (ERCC excision repair 3, TFIIH core complex helicase subunit)
- ERCC4 (ERCC excision repair 4, endonuclease catalytic subunit)
- ERCC5 (ERCC excision repair 5, endonuclease)
- ERCC6 (ERCC excision repair 6, chromatin remodeling factor)
- FLCN (folliculin)
- HRAS (HRas proto-oncogene, GTPase)
- KRAS (KRas proto-oncogene, GTPase)
- MBD4 (methyl-CpG binding domain 4, DNA glycosylase)
- MBTPS2 (membrane bound transcription factor peptidase, site 2)
- MC1R (melanocortin 1 receptor)
- MDM2 (MDM2 proto-oncogene)
- MGMT (O-6-methylguanine-DNA methyltransferase)
- MITF (melanocyte inducing transcription factor)
- MMP1 (matrix metallopeptidase 1)
- MRE11 (MRE11 double strand break repair nuclease)
- NBN (nibrin)
- NRAS (NRAS proto-oncogene, GTPase)
- OCA2 (OCA2 melanosomal transmembrane protein)
- PALB2 (partner and localizer of BRCA2)
- PALLD (palladin, cytoskeletal associated protein)
- PERP (p53 apoptosis effector related to PMP22)
- POLH (DNA polymerase eta)
- POT1 (protection of telomeres 1)
- PRDM10 (PR/SET domain 10)
- PTEN (phosphatase and tensin homolog)
- PTPN11 (protein tyrosine phosphatase non-receptor type 11)
- RABL3 (RAB, member of RAS oncogene family like 3)
- RAD50 (RAD50 double strand break repair protein)
- RAD51 (RAD51 recombinase)
- RAD51C (RAD51 paralog C)
- RAD51D (RAD51 paralog D)
- RAF1 (Raf-1 proto-oncogene, serine/threonine kinase)
- RECQL4 (RecQ like helicase 4)
- RNF43 (ring finger protein 43)
- SLC6A17 (solute carrier family 6 member 17)
- SMAD4 (SMAD family member 4)
- SOX5 (SRY-box transcription factor 5)
- STK11 (serine/threonine kinase 11)
- TERF2IP (TERF2 interacting protein)
- TERT (telomerase reverse transcriptase)
- TP53 (tumor protein p53)
- TRPV3 (transient receptor potential cation channel subfamily V member 3)
- TYMS (thymidylate synthetase)
- TYR (tyrosinase)
- WRN (WRN RecQ like helicase)
- XPA (XPA, DNA damage recognition and repair factor)
- XPC (XPC complex subunit, DNA damage recognition and repair factor)
- ZEB2 (zinc finger E-box binding homeobox 2)
